Organism: Homo sapiens
Source: Enrichr library Rummagene signatures
Set type: gene sets mined from supplementary tables of open-access papers
Resource: https://rummagene.com/

Labelled down (50):
- ADD3 (adducin 3)
- AFF1 (ALF transcription elongation factor 1)
- AGR2 (anterior gradient 2, protein disulphide isomerase family member)
- AREG (amphiregulin)
- BCL2 (BCL2 apoptosis regulator)
- BLVRB (biliverdin reductase B)
- CHST8 (carbohydrate sulfotransferase 8)
- CLIC3 (CLIC family member 3)
- CXCL14 (C-X-C motif chemokine ligand 14)
- CYP4F11 (cytochrome P450 family 4 subfamily F member 11)
- CYP4F12 (cytochrome P450 family 4 subfamily F member 12)
- CYP4F2 (cytochrome P450 family 4 subfamily F member 2)
- DHRS2 (dehydrogenase/reductase 2)
- DUSP2 (dual specificity phosphatase 2)
- EGR3 (early growth response 3)
- EMP2 (epithelial membrane protein 2)
- FOXC1 (forkhead box C1)
- HSPA4L (heat shock protein family A (Hsp70) member 4 like)
- ID2 (inhibitor of DNA binding 2)
- IDH2 (isocitrate dehydrogenase (NADP(+)) 2)
- IGFBP4 (insulin like growth factor binding protein 4)
- IGSF1 (immunoglobulin superfamily member 1)
- JAK1 (Janus kinase 1)
- KLF4 (KLF transcription factor 4)
- KRT13 (keratin 13)
- NAB2 (NGFI-A binding protein 2)
- OPN3 (opsin 3)
- PCP4 (Purkinje cell protein 4)
- PDZK1 (PDZ domain containing 1)
- PDZK1P1 (PDZ domain containing 1 pseudogene 1)
- PERP (p53 apoptosis effector related to PMP22)
- PGR (progesterone receptor)
- PRSS23 (serine protease 23)
- PTGES (prostaglandin E synthase)
- SCUBE2 (signal peptide, CUB domain and EGF like domain containing 2)
- SERPINA1 (serpin family A member 1)
- SFN (stratifin)
- SLC1A4 (solute carrier family 1 member 4)
- ST6GALNAC2 (ST6 N-acetylgalactosaminide alpha-2,6-sialyltransferase 2)
- TFF1 (trefoil factor 1)
- TH (tyrosine hydroxylase)
- TJP3 (tight junction protein 3)
- TOB1 (transducer of ERBB2, 1)
- TOP2A (DNA topoisomerase II alpha)
- TPBG (trophoblast glycoprotein)
- TPSAB1 (tryptase alpha/beta 1)
- TPSB2 (tryptase beta 2)
- UGDH (UDP-glucose 6-dehydrogenase)
- XBP1 (X-box binding protein 1)
- XRCC3 (X-ray repair cross complementing 3)

Gene set: PMC5364060-NIHMS808256-supplement-supp table1.xlsx-EG1 Pathways Down - Genes-Estrogen Response Late
Study: PMC5364060
